NADH dehydrogenase activity
Homo sapiens, Harmonizome dataset GO Molecular Function Annotations 2023

Catalysis of the reaction: NADH + H+ + acceptor = NAD+ + reduced acceptor. (Gene Ontology, GO_0003954)

Link: http://amigo.geneontology.org/amigo/term/GO:0003954
Set type: molecular function
Association: gene-molecular function associations from curated gene annotations
Measurement: association by literature curation

Genes (8):
- ENOX1 (ecto-NOX disulfide-thiol exchanger 1)
- NDUFA9 (NADH:ubiquinone oxidoreductase subunit A9)
- NDUFS2 (NADH:ubiquinone oxidoreductase core subunit S2)
- NDUFS3 (NADH:ubiquinone oxidoreductase core subunit S3)
- NDUFS7 (NADH:ubiquinone oxidoreductase core subunit S7)
- NDUFS8 (NADH:ubiquinone oxidoreductase core subunit S8)
- NDUFV2 (NADH:ubiquinone oxidoreductase core subunit V2)
- NQO1 (NAD(P)H quinone dehydrogenase 1)
